# KURAIDIN

Organism: Homo sapiens
Source: Probes & Drugs

Targets (6):
- PTGS1 (prostaglandin-endoperoxide synthase 1): biochemical pActivity 6.22
- PDE5A (phosphodiesterase 5A): biochemical pActivity 6.19
- PDE4B (phosphodiesterase 4B): biochemical pActivity 5.08
- PDE4D (phosphodiesterase 4D): biochemical pActivity 5.08
- PDE4A (phosphodiesterase 4A): biochemical pActivity 5.08
- PDE4C (phosphodiesterase 4C): biochemical pActivity 5.08
